Organism: Mus musculus
Source: Gene Ontology annotations
Aspect: biological process
Evidence codes: IBA biological aspect of ancestor; IEA electronic annotation; ISO sequence orthology; ISS sequence or structural similarity

Genes annotated directly (3):
- Hsd17b10 (hydroxysteroid (17-beta) dehydrogenase 10): involved in, ISS; ISO
- Trmt10c: involved in, IEA; ISO
- Trmt5 (TRM5 tRNA methyltransferase 5): involved in, ISS; IBA; IEA; ISO

GO term: mitochondrial tRNA methylation
The posttranscriptional addition of methyl groups to specific residues in a mitochondrial tRNA molecule.
Identifier: GO:0070901
Parent terms: is a tRNA methylation; is a mitochondrial tRNA modification
